Organism: Homo sapiens
Source: PANTHER Pathway, Enrichment Map gene sets

Genes (24):
- GNG10 (G protein subunit gamma 10)
- GNG5 (G protein subunit gamma 5)
- PRKX (protein kinase cAMP-dependent X-linked catalytic subunit)
- PRKACB (protein kinase cAMP-activated catalytic subunit beta)
- PRKAR2B (protein kinase cAMP-dependent type II regulatory subunit beta)
- GNG4 (G protein subunit gamma 4)
- ADCY2 (adenylate cyclase 2)
- GNB4 (G protein subunit beta 4)
- GNB3 (G protein subunit beta 3)
- GNG12 (G protein subunit gamma 12)
- GNB2 (G protein subunit beta 2)
- GNB1 (G protein subunit beta 1)
- GNAL (G protein subunit alpha L)
- GNG7 (G protein subunit gamma 7)
- PRKACG (protein kinase cAMP-activated catalytic subunit gamma)
- PRKACA (protein kinase cAMP-activated catalytic subunit alpha)
- GNG2 (G protein subunit gamma 2)
- ADCY7 (adenylate cyclase 7)
- GNG8 (G protein subunit gamma 8)
- PRKAR2A (protein kinase cAMP-dependent type II regulatory subunit alpha)
- GNGT2 (G protein subunit gamma transducin 2)
- ADRB1 (adrenoceptor beta 1)
- GNG3 (G protein subunit gamma 3)
- GNB5 (G protein subunit beta 5)

Pathway: Beta1 adrenergic receptor signaling pathway
Identifier: P04377
